# NADPH dehydrogenase (quinone) activity

Organism: Drosophila melanogaster
Source: Gene Ontology annotations
Aspect: molecular function
Evidence codes: ISS sequence or structural similarity

Catalysis of the reaction: NADPH + H+ + a quinone = NADP+ + a quinol.

Genes annotated directly (1):
- CG17221 (uncharacterized protein): enables, ISS; ISS (part of ubiquinone biosynthetic process; occurs in mitochondrial matrix) PMID:37884807

Identifier: GO:0008753
Parent terms: is a NAD(P)H dehydrogenase (quinone) activity; is a NADPH dehydrogenase activity
